Obstructive Hydrocephalus
Homo sapiens, Harmonizome dataset DisGeNET Gene-Disease Associations

Link: https://www.disgenet.org/browser/0/1/0/C0549423
Set type: disease
Association: gene-disease associations curated from genetic association studies
Measurement: genetic association by data aggregation from genome-wide association and other genetic association studies

Genes (16):
MYO9A, HYDIN, LAMC2, CRPPA, IFT122, AQP4, EPO, UBE2D1, PRL, MAGEL2, CSF2, SIN3A, AQP1, CCDC88C, CCND2, RND3
